Factor: HIC1 (HIC ZBTB transcriptional repressor 1)
Species: Homo sapiens
Database: ChIP-Atlas target genes
Method: ChIP-seq peaks within 1 kb of the transcription start site, averaged over public experiments; at most 1,000 genes are listed

Genes ranked by mean peak score (1000):
ZNF8, CEP350, DDB2, EEF1A1, FLOT1, SEC11A, CDC73, SEC24A, S100A2, SIX5, TMEM230, SMDT1, NDUFV3, PKN2, PITPNM1, ADAM10, STAT6, B3GAT3, MRPL34, IKBKB, MAP2K3, TNFRSF12A, TTI2, CD5, PPCDC,
ODAD1, PPP6R1, ZNF3, LZTFL1, DNMT1, CACUL1, CASC3, GATAD2B, EEPD1, ARHGAP45, ZNF775, PTBP1, RFFL, STK40, PNRC1, PGLS, TDRD3, OCIAD2, TAGLN2, WDR62, THAP8, PARL, ZNF33A, FUT8, LMNA,
SARS2, MRPS12, CEP135, ZBED4, PDK4, CD58, AVPI1, ARAP2, TMEM42, FLYWCH2, AKAP13, BIRC5, STX11, ITGAL, SYTL3, TMEM138, CYB561A3, ARHGAP31, CCDC88B, GPR68, CDV3, NOC3L, PDE4DIP, REPIN1, CKS2,
TRAF3IP2, SLC41A2, IBTK, SNRNP70, CYP2R1, ITGB2, MAD1L1, SIAH2, TIMM17A, EEF2K, GPN1, CCDC121, BCL10, NRBF2, TBC1D23, SLC4A7, CYBA, GORAB, CEP152, ZBTB45, TTC13, ATF3, PTMA, APOBEC3H, C16orf54,
FBXO31, PRNP, KCNAB2, EIF1, PLPP5, ELMO2, ITPRIP, CYREN, CEP112, POR, NIBAN2, HERPUD1, SLC9A8, TOM1, SZRD1, UACA, ISG20, ATP8B2, BORCS5, ABCB10, VARS1, CHURC1-FNTB, CHURC1, GFI1, SPRYD3,
OGA, GET4, BCL2L13, WDR27, GRHL3, C6orf120, MFNG, SPATC1, ZNF771, GEM, OTULIN, ASNS, NET1, TMUB2, ADPGK, CD63, RUNX1, SESN1, CEP57L1, GADD45A, GRSF1, SLC25A45, BIRC3, LCK, ECH1,
ATXN7L2, ZNF292, MAP1LC3B, STAT3, KSR1, CD83, UBTD1, MMS19, DEPTOR, TBC1D4, SNX20, SGMS2, NINJ1, FIS1, ARL4A, TBC1D10B, SIRT5, MYL11, FERMT3, IGDCC4, VWA7, SMG6, SEPTIN9, GPAT3, F3,
GTF2IRD2B, DSTYK, NDRG2, ARHGEF40, JAK3, GOLIM4, LENG1, MTIF3, CA5B, ECI1, RUNX3, OSBP, LARP1, S100A4, GALNT10, ADK, CDC42, OSGEP, HPCAL1, APEX1, RER1, MORN1, FAABTP, CERS6, GBE1,
ZFAND5, ZFAND3, LIMK1, TCAF2, DUSP6, YARS1, UBE4B, CAST, ARRDC2, FOXN2, SELPLG, KLF12, B3GALNT2, LARP1B, CLCF1, FGGY, ARID2, CRABP2, FADS2, FADS1, CUL7, MTRR, FASTKD3, CCDC134, RASAL1,
PCK2, NRL, NOS1AP, FBXL17, VIM, PEPD, SLC41A1, FKBP5, ZNF212, RGS3, ARHGAP30, PRPSAP2, PLEKHA1, PIK3R1, CCNL1, SUPT5H, RCSD1, OSM, VAPA, SLF2, DGKZ, PTPN7, BIN1, ABRAXAS2, PHPT1,
EXD1, CHP1, TRIM26, CD28, ZNF764, SRP9, NMB, H4C16, NMNAT1, LZIC, KANSL1, FAN1, SCAMP3, DHRS4, SARDH, CAAP1, WASF1, SLC8A3, PAFAH1B1, FAM151B, TRIM25, CFAP20, C3orf86P, ACTA2, SCAI,
PA2G4, EPS8, DUSP28, ANKMY1, SLC25A15, MORN4, GTPBP4, ETF1, CAMK2D, SNRPD2, QPCTL, FYN, SLC25A20, MBD3, RRN3, DYNLT4, DHRS12, BTBD19, DTNA, TRIM2, SH2B3, GON4L, CHAC1, TRMT112, PRDX5,
STARD4, KMT5A, PDE12, PARP16, HMGCS1, CENPF, CCDC91, CCDC59, LPP, SELENOK, PNO1, SLC11A2, CMTM3, BROX, AIDA, TIAM2, C12orf75, BCL7B, KMT5C, IMPA2, CAPN7, AARS2, CLSTN3, LSM2, TPM3,
SCMH1, SPDYE14, SPDYE10, NLRC5, RASGEF1B, SOX12, LNPEP, PTK6, PKD1, BLOC1S2, STX8, SLC25A4, CFAP52, ZNF444, TDP1, MFAP3L, INKA2, EFCAB11, DDX20, MDM2, HMGN4, EFTUD2, DNAAF19, ZNF593, NUCKS1,
C1orf232, HMGB1, LAX1, GCA, CCDC169-SOHLH2, CCDC169, PDP2, METTL23, JMJD6, HSPBP1, NFKBIZ, ST3GAL5, DDX41, ARSG, LRRC59, BTBD1, PDE4D, TNKS2, MOB4, METTL8, MEMO1, DCAF17, VPS36, MLX, TRIM59,
GPR87, PKM, CYSRT1, ARFGEF2, ZC3H12D, SIAH1, VEZT, FGD6, USP3, TPGS1, TMSB10, BHLHE40, ADGRG1, RASGRP2, PDXDC1, LIPA, TMEM200A, SUGCT, SAMD3, MPLKIP, UBE2R2, BANK1, RARA, MYO1G, ICAM1,
MTRNR2L2, UTP11, ZBTB26, GALM, VGLL4, CATSPERG, CIC, BRWD1, SP2, C18orf32, FBXO4, SOAT1, TESK2, AP1B1, SERF2, POLR2H, ELL3, NLRP3, CZIB, COG6, PISD, CCN1, RCN3, FRMD5, PEG3,
MDK, PUM1, SLC30A7, EXTL2, EIF3C, RIPOR2, KAT5, MET, RHOF, PLEC, MTRNR2L8, UBE2Q1, HNRNPA0, TDG, MFSD6, IVNS1ABP, SND1, RAB37, SH2D3C, GPR35, TNFSF14, RTL8A, TIFA, CRNDE, ANK3,
SELENOI, ADGRF3, NNT, MAP2K2, KEAP1, PSMD8, CORO1C, SLC27A4, MZB1, S100PBP, ZNF365, PHYH, BUB3, SERTAD3, C7orf25, CLCN2, SF3A3, PSTPIP1, PRIM1, ABL1, RGCC, ZNF740, TRMO, CSAD, SEC16A,
RNF144B, SLC16A3, HMGA2, POLN, HAUS3, ARID1B, PLPP1, WDR4, TSPAN14, FRA10AC1, AKR1A1, GNAI2, TEX19, OGFRL1, KPNA3, NKD1, KRABD2, ZC3H4, TCAIM, IDI1, MCCC2, RASSF1, UGP2, LACC1, CCDC122,
HSP90AB1, TLX3, SETD1A, AFTPH, RASSF5, STK10, NLGN1, LIN54, SPNS1, PTGER4, SLC39A11, SH3BP2, BTRC, TULP3, USP32, CRKL, MTHFD2L, AP3M1, TNIP1, KCNN4, FAM86B1, UBALD1, FAM234A, KPTN, CD109,
CRELD1, WDHD1, SOCS4, GPT2, CHAMP1, ZBTB7B, KAT2B, RNF166, OGG1, PRDM8, UGGT2, RPS6KA5, DGLUCY, ORAI1, COQ2, BIN2, GALNT18, LIMS1, ANKRD13D, ZBTB33, SP3, CASP7, ZDHHC9, KCNQ5, UCP2,
OBSL1, INHA, POGK, NDST1, BLVRB, MGAT4B, FXR1, SETD5, SLC38A1, STAT2, PPP1R14B, EPDR1, BHLHE41, HES1, ENO1, MYO18A, CHRFAM7A, EHD4, RIOK3, C9orf163, KCND3, CLU, NBEAL2, DFFB, CEP104,
TRIM36, CDC14A, HOOK1, CRCP, IL4I1, TRAPPC10, RASGRP1, PDCD6, XRN2, IKZF5, ACADSB, NUP42, EIF4EBP1, NADK, UBE4A, SLC9B1, GABARAPL1, SH3BGRL3, CD247, NCEH1, USP9X, SMAD7, IRX5, ZSWIM7, TTC19,
C1orf174, TP53BP2, MACIR, CD72, WDFY2, OAS2, DEGS1, BDKRB2, MX1, GNPNAT1, AKT3, PCLO, RETREG2, PIGW, NIPAL2, MYO19, CNPPD1, C11orf24, SGPP2, STAT4, SEMA7A, ZNF239, PPM1K, DCAF10, LRFN4,
KAZALD1, WDR13, SMPD1, EIF4E, CTU1, CCR4, FNDC3A, EMILIN2, UBE2E3, SLC44A2, ZNF565, ZNF146, ICAM3, RICTOR, PTPRE, CCDC74A, IL16, BTN3A3, WDR26, NDFIP2, SBNO2, PIK3R3, FOSL1, KLHL20, USP22,
MC1R, KCNA2, SH3BP5, SLC25A6, BTN3A2, POLI, MINDY3, KIAA0513, HMGCR, ARAF, NINJ2, PDIA4, SLC35E4, SLC35A2, ANXA2R, FBXO22, DAB1, RAP2A, CAMK1D, SCD, PPP1R13B, MFSD8, ABHD18, GMNN, CUTA,
CTDP1, MAPT, JADE2, TBC1D22A, CLIC4, WDR35, PDZD9, TEX30, TSPAN32, GIT2, DNM1L, C11orf21, UPRT, PAQR4, CRYL1, PHLDB3, MTFP1, FAM162A, DENND2D, CITED2, CCDC6, MIX23, ARHGEF39, RPL35, ARPC5L,
SRFBP1, CLSPN, ANAPC11, ALYREF, IST1, ZFAND4, PDIA5, METTL21A, SLFN13, LAMA4, FXYD2, ADORA2A, TNFAIP8, ANKRD36C, TCP11L1, DDX59, MSL2, LSP1, NAGA, DYNLT1, SLC25A16, CYP1A1, KCNMA1, SEC14L1, COQ8A,
CSF2, LIX1L, SETD3, CADM4, BRD2, ARHGAP39, JUN, DNAJC27, ZNF566, MTHFD1L, KIF18B, ZC3H6, WAC, TNFSF13, DDIT4, TTC39C, PROSER3, HSPB6, PLP2, CASP8, KRT80, EEF1AKMT4-ECE2, EEF1AKMT4, ALG3, PRXL2A,
PTPA, CRAT, SMARCD2, TOM1L2, DRC3, ZCWPW1, MEPCE, TOB2, NUAK1, ASCL5, PLSCR1, MVB12A, MRPS7, MLEC, GGA3, FYRD1, UBR2, SMPDL3A, ALDH3A2, ZNF563, CYP4F11, GADD45B, PHC2, TAB3, VPS41,
UBC, DNAH14, NONO, SLC38A10, RSPH1, POLDIP3, CYP1B1, TROAP, TMEM45A, TSGA10, HSPA9, C2orf15, ANKRD36, GGNBP2, EVL, FAAP20, MSH6, MAST4, TRAPPC3, ZNF274, ATP9B, KDM3A, LAT2, ARHGAP9, FABP5,
TMEM259, STK11, HCAR1, CASP8AP2, ANKRD28, VPS35L, EFNA5, STAT1, SP1, CYRIB, RFC2, NXPE3, KCTD7, ZNF583, RBFOX2, DUSP2, CFLAR, STX16, GCH1, CSE1L, SNAP47, HACL2, FZD5, ABHD2, SIRT3,
PSMD13, NFIA, BRAF, MTAP, IRF2BPL, PRDM11, HMOX1, HARS2, HARS1, CYCS, PMF1-BGLAP, PMF1, MYLIP, H2BC18, CD38, ACTR1B, UTP23, SRI, ITSN2, CSK, LINC02210-CRHR1, TMEM60, PHTF2, RIMBP3, PAFAH1B2,
RELT, SIRT1, MTF1, MAN2C1, DDX50, SPAG4, MXRA7, COQ8B, PLXNA2, ARID5A, ATP6V0E2, ZNF687, TSHZ3, LIME1, TBCCD1, SSH2, EFCAB5, DNAJB11, TREML2, HERC5, DNAJB12, SQOR, PCTP, FUT4, DLGAP4,
IFIH1, TMCC2, EPM2A, TSHZ2, CNTROB, ARHGEF11, SDE2, RRAS, ARHGEF37, LENG8, EZR, C21orf91, TBC1D10C, KRTAP16-1, PRXL2C, FAAP24, COG2, CEP89, ZBTB7A, TNFRSF10A, PRKRA, PPIL3, PJVK, NIF3L1, NCAPD2,
MRPL51, KDM1A, TOGARAM1, NT5E, KLHL28, STX4, OSBPL8, ELAVL2, AHCYL1, DYNLT2, RTL8B, MRPS15, ERMARD, MAP3K5, KIAA0040, PDLIM2, LCN10, HOMEZ, EPN1, CCNB1, AHCYL2, UBR4, RGS9BP, LY6K, ANKRD27,
SNX12, RPS6KA1, ROM1, EML3, BAX, UXS1, LY75-CD302, LY75, PGM1, IL1RN, HPN, UQCC1, ABHD12, FBXO42, TSLP, KIAA1191, PPP2CA, RNASEK, GTF2A1, CCNK, ZNF529, ZNF382, SDR39U1, RAB21, TRPC4AP,
PPP3CA, VAT1, RARG, NEK8, CTNNAL1, SAYSD1, YWHAB, SEMA6D, MOSPD3, ZBTB18, GPD1L, EVI5L, IRF9, GNA13, VPS45, TOB1, MAPK7, B9D1, MICALL1, MAP3K21, ZNF233, STXBP3, TRIM52, MPC1, H2BC26,
DNAJA1, APTX, RAB3GAP1, TRAPPC11, TP53I3, RWDD4, TSLIG3C, H4C5, CSPP1, ZDHHC17, LRRC57, HAUS2, HACD2, ATOSA, ACADVL, ATL3, CXCL2, TRIM28, LIMK2, WTAP, TNFRSF14, SOD2, RAB11FIP1, ENPP4, CLIC5
